Gene list: GOBP_MITOTIC_G2_M_TRANSITION_CHECKPOINT
Species: Homo sapiens
Database: MSigDB 2026.2.Hs, GO biological process
Description: mitotic G2/M transition checkpoint
Exact source: GO:0044818

Members (51):
ABRAXAS1, ATM, ATR, BABAM1, BABAM2, BARD1, BLM, BRCA1, BRCC3, BRSK1, CDC14B, CDC7, CDK1, CDK5RAP3, CDKN1A, CHEK1, CHFR, CLSPN, DBF4, DONSON, DTL, ETAA1, FOXN3, FZR1, HUS1,
HUS1B, IER3, INIP, INTS3, MBTPS1, MRE11, MRNIP, NABP1, NABP2, NAE1, NBN, NOP53, PABIR1, PLK1, RAD17, RAD50, RBBP8, RINT1, TAOK1, TAOK2, TAOK3, TICRR, TOPBP1, TRIM39, UIMC1,
ZNF830
